negative regulation of bone remodeling
Sus scrofa, Gene Ontology annotations

Any process that stops, prevents, or reduces the frequency, rate or extent of bone remodeling.

Identifier: GO:0046851
Synonyms: down regulation of bone remodeling; down-regulation of bone remodeling; downregulation of bone remodeling; negative regulation of bone remodelling
Parent terms: is a negative regulation of tissue remodeling; is a regulation of bone remodeling
Regulates: negatively regulates bone remodeling
Child terms with annotated genes: negative regulation of bone resorption (5)
Aspect: biological process
Evidence codes: IEA electronic annotation

Genes annotated directly (2):
- GREM1 (gremlin 1, DAN family BMP antagonist): involved in, IEA
- SFRP1 (secreted frizzled related protein 1): involved in, IEA

Further genes annotated to more specific terms (5):
CARTPT, DUSP18, GPR137B, INPP5D, UBASH3B
